Transcription factor: ZNF503 (zinc finger protein 503)
Species: Homo sapiens
Database: ChEA3 tissue library, lung
Content: genes co-expressed with the factor in samples of this tissue

Co-expressed genes (300):
SMARCD3, PAQR7, ZNF536, AMMECR1L, C1orf94, AP000357.4, RPS4XP3, BORCS7, LUC7L, ATG4A, UBE2M, GLIS1, PAPOLB, WBP4, TCEAL4, HMGB1P8, RP11-435I10.4, RP11-133K1.1, HOXA5, MBD3, KANK2, NDN, ALG3, SFPQ, RTN4,
INTS3, TBX2, PLD4, TMEM233, TRIM8, MPPE1, PLA2G5, ZC3H8, ZNF605, HNRNPUL2, NFIC, FUT2BP, PDE4C, CTD-2528L19.3, RP11-112J1.1, DNAJB2, CABLES2, RPS27A, FBLN5, RP11-74C1.2, CNOT6, NR2F2, INO80B, PTPN21, ZCCHC24,
RP11-819M15.2, LTBP4, ARHGEF17, DCN, RIMKLA, SRR, ZBTB4, SESN2, MYO1C, PNPLA2, RPL15P2, COX15, RP11-34P1.1, PLAGL1, RUSC1, LENG9, MMP23B, AGPAT3, LCAT, TCF21, SLC12A4, TBX5, CCDC9B, CNRIP1, YY2,
GATA6, RASD2, GPAT3, RHOJ, ADGRA2, FBXL8, SPOP, TNS2, EHD2, KBTBD12, CSAD, MRC2, ZBED3, EDNRA, TTC8, TOB2, TPRN, CLGN, FIBIN, FBLN1, SORBS3, RASL12, SYNC, DAZAP1, TAF1,
MMP2, ZNF316, HOXB5, GOLGA8G, ATG10, RPS3AP44, CABLES1, WFDC8, NFATC4, EPB41L2, RP11-305B6.1, HIC1, TSHZ3, SPECC1L, FERMT2, LAMP1, FZD1, ADO, CREB3L1, AGTR1, TBX4, PPP2CB, NR2F1, KCTD19, RPL21P112,
SPA17P1, LRRC47, PLPP3, LIMCH1, CIRBP, GSTT4, CTIF, PHKG1, CITED2, LAMB2, RP11-864N7.2, RNF146, MAGI1, PCDHGC3, RP11-465N4.2, CALCB, TMEM14DP, HNRNPH3, FAM162B, TBX3, RPL22, SPRYD3, CAMK2N1, TIMP2, TAOK2,
COL5A3, NCBP3, DYNLL2, MTARC2, RPS6KA2, LAPTM4A, NUCKS1, AXIN2, TIMP3, CAVIN1, CYBRD1, SKI, COL27A1, C1R, MXRA8, SYNPO, DAAM2, RALBP1, MLLT1, WFS1, EFCC1, NFIX, ATP6V0C, NYNRIN, FHOD1,
RPL23, TUBB6, HDAC7, RP11-771F20.1, FGF9, SCN4B, COX6A1P2, ANTXR1, RBPMS, OSR1, ARHGEF40, RPL36A-HNRNPH2, EFEMP2, SOD3, PCDHGB7, GTF2IP1, PRKAG2, ETV1, POLD4, TBC1D2, HMGB1P45, PHLDB1, CD34, ADH1B, BACE1,
SHC3, ZRANB1, PTN, COL16A1, PXDN, SMAD9, SLC18B1, SLC2A10, ADAMTS7, PACS2, RP3-342P20.2, TSPAN12, SPRY4, ARAP3, TMEM63B, ZNF428, BCL2L2, DAB2IP, RASL11A, BTNL9, KCNA4, IRF2BPL, RP11-434D12.1, SAT2, LHFPL6,
RCVRN, TARM1, GLI3, PALM, AGAP3, CCDC8, DND1, RP13-130D24.1, ARHGEF2, GDF10, TMEM98, ZFHX4, CCDC50, MARVELD1, SGCG, PARVA, ADCY6, PLA2G10, HLX, GOSR2, SH3GL1, LGI3, NRBP2, FOXF2, CFAP74,
MSL1, ANO8, CADM1, NID1, C1orf159, SRF, NAB2, SLC22A17, GLIS2, ADAMTS5, TLE2, LRP1, LDB2, ZNF703, GOT1, PID1, TNFRSF19, CTDSP2, CACNA2D2, UBL3, GSTA4, EMILIN1, SSTR1, HOXB3, MGAT3,
DCHS1, HSPA12B, COL4A2, WWC2, RECK, YBX1P1, LBH, HGSNAT, ZNF618, BMP5, SMARCE1P1, HSPA8P18, ZBTB47, SHANK3, ZMIZ1, NUDT16, ADAM29, ADAMTS1, ETV5, KLHDC2, NCOA5, MIXL1, NES, SFTPC, DLC1
